Organism: Canis lupus familiaris
Source: Gene Ontology annotations
Aspect: biological process
Evidence codes: IBA biological aspect of ancestor; IEA electronic annotation; ISS sequence or structural similarity

Genes annotated directly (2):
- APOC2 (apolipoprotein C2): involved in, IBA; IEA
- APOE (apolipoprotein E): involved in, ISS; IEA

GO term: chylomicron remnant clearance
The process in which a chylomicron remnant is removed from the blood via receptor-mediated endocytosis into liver cells and its constituent parts degraded.
Identifier: GO:0034382
Parent terms: is a triglyceride-rich lipoprotein particle clearance
